Disease: PSAT deficiency
Species: Xenopus laevis
Database: Alliance of Genome Resources disease annotations
Description: A serine deficiency that has material basis in deficiency of phosphoserine aminotransferase and is characterized by low concentartions of serine and flycine in plasma and cerebrospinal fluid.
Identifier: DOID:0050723
Synonyms: phosphoserine aminotransferase deficiency; PSATD
Parent terms: is a serine deficiency; is a microcephaly; is a visual epilepsy; is a Psychomotor Disorders
Evidence codes: IEA electronic annotation

Associated genes (2):
- psat1.L (phosphoserine aminotransferase 1 L homeolog): implicated via orthology, IEA based on PSAT1 (Hsa)
- psat1.S (phosphoserine aminotransferase 1 S homeolog): implicated via orthology, IEA based on PSAT1 (Hsa)
